Curated Gene Ontology annotations of one organism
Evidence codes: IDA direct assay; IMP mutant phenotype; IPI physical interaction; ISS sequence or structural similarity

disordered domain specific binding (molecular function, GO:0097718)
- P/V/C (Phosphoprotein): enables, IPI with UniProtKB:P14155 PMID:17459940

exo-alpha-sialidase activity (molecular function, GO:0004308)
- HN (Hemagglutinin-neuraminidase): enables, ISS

protein domain specific binding (molecular function, GO:0019904)
- N (Nucleoprotein): enables, IPI with UniProtKB:P04859 PMID:17459940

host cell cytoplasm (cellular component, GO:0030430)
- P/V/C: located in, ISS

protein-containing complex (cellular component, GO:0032991)
- P/V/C: part of, IMP PMID:17459940
- N: part of, IMP PMID:17459940

negative stranded viral RNA replication (biological process, GO:0039689)
- P/V/C: involved in, IDA PMID:1321276
- N: involved in, IDA PMID:1321276

symbiont-mediated suppression of host JAK-STAT cascade via inhibition of STAT1 activity (biological process, GO:0039563)
- P/V/C: involved in, ISS

Organism: Sendai virus (strain Harris)
